Organism: Drosophila melanogaster
Source: Gene Ontology annotations
Aspect: molecular function
Evidence codes: IBA biological aspect of ancestor; IDA direct assay; IEA electronic annotation; IMP mutant phenotype; ISA sequence alignment; ISM sequence model; ISS sequence or structural similarity

Genes annotated directly (26):
- 128up (upstream of RpIII128): enables, IDA PMID:8121394; IEA; IBA
- Arl1 (ADP ribosylation factor-like 1): enables, IDA PMID:1901655; IEA; IBA
- Arl2 (ADP ribosylation factor-like 2): enables, IEA; IBA; ISM PMID:8415637; ISS PMID:8415637
- Arl4 (ADP ribosylation factor-like 4): enables, IEA; ISS; IBA
- Arl8 (ADP ribosylation factor-like 8): enables, IEA; ISS PMID:15331635
- atl (atlastin): enables, IMP PMID:19633650; IEA; IBA
- awd (abnormal wing discs): enables, IDA PMID:8579610
- chb (chromosome bows): enables, IDA PMID:10747094
- dnd (dead end): enables, IEA; IBA; ISA PMID:17919535
- eRF3 (eukaryotic translation release factor 3): enables, IEA; ISS PMID:14573473
- Galphao (G protein alpha subunit o): enables, IDA PMID:21233205; IEA
- gammaTub23C (gamma-Tubulin at 23C): enables, IDA PMID:12631720; IEA; IBA
- gammaTub37C (gamma-Tubulin at 37C): enables, IDA PMID:12631720; IEA; IBA
- kappaB-Ras (kappaB-Ras): enables, IEA; ISM PMID:10657303
- Miro (Mitochondrial Rho): enables, IDA PMID:24071720; IEA; IBA
- pnut (peanut): enables, IDA PMID:25355953; IEA
- Rab2 (Rab2): enables, IDA PMID:25615965; IEA; IBA
- Rab26 (Rab26): enables, IEA; ISS; IBA
- Rab3 (Rab3): enables, IDA PMID:25615965; IEA
- Ran (Ran): enables, IDA PMID:12121620; IEA
- RecQ5 (RecQ5 helicase): enables, IDA PMID:12202752
- Rgk1 (Rad, Gem/Kir family member 1): enables, IEA; IBA; ISM PMID:24992013
- Rgk2 (Rad, Gem/Kir family member 2): enables, IEA; IBA; ISM PMID:24992013
- Rgk3 (Rad, Gem/Kir family member 3): enables, IEA; IBA; ISM PMID:24992013
- Septin1 (Septin 1): enables, IDA PMID:25355953; IEA
- Ttd14 (TRPL translocation defect 14): enables, IDA PMID:26509977; IBA

Genes annotated directly: enables, IEA (93):
- Adss (Adenylosuccinate synthetase)
- Arfrp1 (ADP-ribosylation factor related protein 1)
- CenG1A (Centaurin gamma 1A)
- CG10222 (uncharacterized protein)
- CG10914 (uncharacterized protein)
- CG13375 (uncharacterized protein)
- CG1354 (uncharacterized protein)
- CG13692 (uncharacterized protein)
- CG14669 (uncharacterized protein)
- CG17141 (uncharacterized protein)
- CG17760 (uncharacterized protein)
- CG18528 (uncharacterized protein)
- CG2656 (uncharacterized protein)
- CG30054 (uncharacterized protein)
- CG30158 (uncharacterized protein)
- CG33158 (uncharacterized protein)
- CG3704 (uncharacterized protein)
- CG4849 (uncharacterized protein)
- CG5116 (uncharacterized protein)
- CG5160 (uncharacterized protein)
- CG7488 (uncharacterized protein)
- CG7728 (uncharacterized protein)
- CG8500 (uncharacterized protein)
- CG8519 (uncharacterized protein)
- CG8641 (uncharacterized protein)
- cta (concertina)
- Dgp-1 (Dgp-1)
- Drp1 (Dynamin related protein 1)
- eEF1alpha1 (eukaryotic translation elongation factor 1 alpha 1)
- eEF1alpha2 (eukaryotic translation elongation factor 1 alpha 2)
- eEF2 (eukaryotic translation elongation factor 2)
- eEFSec (eukaryotic translation elongation factor, selenocysteine-specific)
- eIF2gamma (eukaryotic translation initiation factor 2 subunit gamma)
- eIF5B (eukaryotic translation initiation factor 5B)
- fzo (fuzzy onions)
- Galphai (G protein alpha subunit i)
- Galphas (G protein alpha subunit s)
- Gmppb (GDP-mannose pyrophosphorylase B)
- HBS1 (HBS1)
- Lrrk (Leucine-rich repeat kinase)
- Marf (Mitochondrial assembly regulatory factor)
- mEFG1 (mitochondrial translation elongation factor G 1)
- mEFTu1 (mitochondrial translation elongation factor Tu 1)
- mEFTu2 (mitochondrial translation elongation factor Tu 2)
- mIF2 (mitochondrial translation initiation factor 2)
- mRRF2 (mitochondrial ribosome recycling factor 2)
- Non1 (Novel nucleolar protein 1)
- Ns2 (Nucleostemin 2)
- Ns4 (Nucleostemin 4)
- Opa1 (Optic atrophy 1)
- Past1 (Putative Achaete Scute Target 1)
- Pepck1 (Phosphoenolpyruvate carboxykinase 1)
- Pepck2 (Phosphoenolpyruvate carboxykinase 2)
- Rab1 (Rab1)
- Rab10 (Rab10)
- Rab14 (Rab14)
- Rab18 (Rab18)
- Rab19 (Rab19)
- Rab21 (Rab21)
- Rab23 (Rab23)
- Rab32 (Rab32)
- Rab40 (Rab40)
- Rab5 (Rab5)
- Rab6 (Rab6)
- Rab7 (Rab7)
- Rab8 (Rab8)
- Rab9 (Rab9)
- Rab9D (Rab at 9D)
- Rab9Db (Rab at 9Db)
- Rab9E (Rab at 9E)
- Rab9Fa (Rab at 9Fa)
- Rab9Fb (Rab at 9Fb)
- RabX1 (RabX1)
- RabX2 (RabX2)
- RabX4 (RabX4)
- RabX6 (RabX6)
- Rala (Ras-like protein A)
- Ran-like (Ran-like)
- Rap1 (Rap1 GTPase)
- Ras64B (Ras oncogene at 64B)
- Ras85D (Ras oncogene at 85D)
- Rheb (Ras homolog enriched in brain)
- RhoGAPp190 (Rho GTPase activating protein p190)
- Ric (Ras-related protein interacting with calmodulin)
- Sar1 (Secretion-associated Ras-related 1)
- ScsbetaG (Succinyl-coenzyme A synthetase beta subunit, GDP-forming)
- Septin2 (Septin 2)
- Septin4 (Septin 4)
- Septin5 (Septin 5)
- shi (shibire)
- Srp54k (Signal recognition particle 54k)
- SrpRalpha (Signal recognition particle receptor alpha)
- waw (waclaw)

Genes annotated directly: enables, IEA; IBA (38):
alphaTub67C alphaTub84B alphaTub84D alphaTub85E Arf1 Arf4 Arf6 Arl5 Arl6 betaTub56D betaTub60D betaTub65B betaTub85D betaTub97EF Cdc42 CG10628 CG11356 CG13390 CG17819 CG42541 CG6195 CG7794 Mtl Rab11 Rab27
Rab30 Rab35 Rab39 Rab4 RabX5 Rac1 Rac2 RagA-B RagC-D Rho1 RhoBTB RhoL RhoU

Genes annotated directly: enables, IEA; ISS (4):
- CG2017 (uncharacterized protein)
- Ns1 (Nucleostemin 1)
- Ns3 (Nucleostemin 3)
- Rap2l (Ras-associated protein 2-like)

GO term: GTP binding
Binding to GTP, guanosine triphosphate.
Identifier: GO:0005525
Parent terms: is a guanyl ribonucleotide binding; is a purine ribonucleoside triphosphate binding; is a anion binding
